VPS8
Homo sapiens, miEAA, NPInter mature

microRNAs (14):
hsa-miR-2054 hsa-miR-2115-3p hsa-miR-219a-1-3p hsa-miR-219a-2-3p hsa-miR-3153 hsa-miR-34a-3p hsa-miR-361-3p hsa-miR-4297 hsa-miR-4458 hsa-miR-4500 hsa-miR-593-3p hsa-miR-650 hsa-miR-665 hsa-miR-759
